Organism: Danio rerio
Source: FishEnrichr library GO Biological Process GeneRIF
Set type: genes linked to the term through PubMed papers that mention both

Genes (12):
ctnnb1, gdf6a, her4.2, insm1a, mdka, med12, opn1lw1, opn1lw2, rarab, rxrga, stat3, tbx2b

Gene list: retinal rod cell differentiation (GO:0060221)
